Organism: Caenorhabditis elegans
Source: Alliance of Genome Resources disease annotations
Evidence codes: IEA electronic annotation

Associated genes (3):
- hop-1 (Presenilin hop-1): implicated via orthology, IEA based on PSEN2 (Hsa)
- sel-12 (Presenilin sel-12): implicated via orthology, IEA based on PSEN2 (Hsa)
- spe-4 (Presenilin spe-4): implicated via orthology, IEA based on PSEN2 (Hsa)

Disease: dilated cardiomyopathy 1V
A dilated cardiomyopathy that has material basis in mutation in the PSEN2 gene on chromosome 1q31-q42.
Identifier: DOID:0110427
Synonyms: CMD1V
Parent terms: is a autosomal dominant disease; is a dilated cardiomyopathy
